TARENFLURBIL
Homo sapiens, Harmonizome dataset DGIdb Drug Targets 2026

Link: https://dgidb.org/results?searchType=drug&searchTerms=TARENFLURBIL
Set type: drug
Association: protein-drug associations by data aggregation and curation
Measurement: association by data aggregation

Genes (12):
PSEN2 PSEN1 NCSTN PSENEN APH1B GLUL APH1A BACE1 TP53 HPGD CYP2C9 CYP2C19
